Organism: Aspergillus nidulans FGSC A4
Source: Gene Ontology annotations
Aspect: molecular function
Evidence codes: IBA biological aspect of ancestor; IEA electronic annotation

Genes annotated directly (1):
- ANIA_02759: enables, IBA; IEA

GO term: rRNA (pseudouridine) methyltransferase activity
Catalysis of the transfer of a methyl group from S-adenosyl-L-methionine to a pseudouridine residue in an rRNA molecule.
Identifier: GO:0070037
Parent terms: is a rRNA methyltransferase activity
